# DUSP19

Organism: Homo sapiens
Source: Harmonizome dataset Pathway Commons Protein-Protein Interactions
Set type: interacting protein
Association: protein-protein associations from low-throughput or high-throughput protein-protein interaction data
Measurement: association by data aggregation

dual specificity phosphatase 19. Dual-specificity phosphatases (DUSPs) constitute a large heterogeneous subgroup of the type I cysteine-based protein-tyrosine phosphatase superfamily. DUSPs are characterized by their ability to dephosphorylate both tyrosine and serine/threonine residues. They have been implicated as major modulators of critical signaling pathways. DUSP19 contains a variation of the consensus DUSP C-terminal catalytic domain, with the last serine residue replaced by alanine, and lacks the N-terminal CH2 domain found in the MKP (mitogen-activated protein kinase phosphatase) class of DUSPs (see MIM 600714) (summary by Patterson et al., 2009 [PubMed 19228121]).[supplied by OMIM, Dec 2009] (NCBI Entrez Gene Database, 142679)

Genes (6):
ALAS1 ELAVL1 HNF4A MAP2K7 MAP3K5 MAPK9

Link: http://www.ncbi.nlm.nih.gov/gene/142679
